spermatogenic failure 51
Mus musculus, Alliance of Genome Resources disease annotations

A spermatogenic failure characterized by severe asthenoteratozoospermia with multiple morphologic abnormalities of the flagella resulting in reduced to absent motility that has material basis in homozygous or compound heterozygous mutation in the CFAP91 gene on chromosome 3q13.33.

Identifier: DOID:0112273
Synonyms: CFAP91-related condition; SPGF51
Parent terms: is a autosomal recessive disease; is a spermatogenic failure
Evidence codes: IEA electronic annotation

Associated genes (1):
- Cfap91 (cilia and flagella associated protein 91): implicated via orthology, IEA based on CFAP91 (Hsa)
